Organism: Mus musculus
Source: Gene Ontology annotations
Aspect: biological process
Evidence codes: IEA electronic annotation; ISO sequence orthology; ISS sequence or structural similarity

Genes annotated directly (4):
- Numa1 (nuclear mitotic apparatus protein 1): involved in, ISS; IEA; ISO
- Spag5 (sperm associated antigen 5): involved in, ISS; IEA; ISO
- Mlc1 (megalencephalic leukoencephalopathy with subcortical cysts 1 homolog (human)): involved in, IEA; ISO
- Dync1h1 (dynein cytoplasmic 1 heavy chain 1): involved in, ISS; IEA; ISO

Further genes annotated to more specific terms (145):
- Commd1 (COMM domain containing 1)
- Ran (RAN, member RAS oncogene family)
- Ehd1 (EH-domain containing 1)
- Camk1 (calcium/calmodulin-dependent protein kinase I)
- Cdk1 (cyclin dependent kinase 1)
- Rapgef3 (Rap guanine nucleotide exchange factor (GEF) 3)
- Akap5 (A kinase anchor protein 5)
- Shh (sonic hedgehog signaling molecule)
- Stx18 (syntaxin 18)
- Zdhhc2 (zinc finger, DHHC domain containing 2)
- Nedd4 (neural precursor cell expressed, developmentally down-regulated 4)
- Ptpn22 (protein tyrosine phosphatase, non-receptor type 22 (lymphoid))
- Ptpn23 (protein tyrosine phosphatase, non-receptor type 23)
- Cpsf6 (cleavage and polyadenylation specific factor 6)
- Oaz3 (ornithine decarboxylase antizyme 3)
- Gli3 (GLI-Kruppel family member GLI3)
- Kif3a (kinesin family member 3A)
- Ehd2 (EH-domain containing 2)
- Plk3 (polo like kinase 3)
- Tbc1d20 (TBC1 domain family, member 20)
- Trim28 (tripartite motif-containing 28)
- Vamp2 (vesicle-associated membrane protein 2)
- Stx11 (syntaxin 11)
- Akt1 (Akt serine/threonine kinase 1)
- Rab21 (RAB21, member RAS oncogene family)
- Mdm2 (MDM2 proto-oncogene)
- Ppm1a (protein phosphatase 1A, magnesium dependent, alpha isoform)
- Hsp90ab1 (heat shock protein 90 alpha (cytosolic), class B member 1)
- Ywhae (tyrosine 3-monooxygenase/tryptophan 5-monooxygenase activation protein, epsilon polypeptide)
- Ptpn5 (protein tyrosine phosphatase, non-receptor type 5)
- Prkcd (protein kinase C, delta)
- Prr5l (proline rich 5 like)
- Lep (leptin)
- Pcm1 (pericentriolar material 1)
- Ect2 (epithelial cell transforming 2)
- Pla2g4e (phospholipase A2, group IVE)
- Nutf2 (nuclear transport factor 2)
- Ctdspl2 (CTD small phosphatase like 2)
- Borcs5 (BLOC-1 related complex subunit 5)
- Ripor1 (RHO family interacting cell polarization regulator 1)
- Dab2 (disabled 2, mitogen-responsive phosphoprotein)
- Strit1 (small transmembrane regulator of ion transport 1)
- Brca1 (breast cancer 1, early onset)
- Emd (emerin)
- Xpo4 (exportin 4)
- Camk4 (calcium/calmodulin-dependent protein kinase IV)
- Gper1 (G protein-coupled estrogen receptor 1)
- Mapk14 (mitogen-activated protein kinase 14)
- Ipo5 (importin 5)
- Pik3r1 (phosphoinositide-3-kinase regulatory subunit 1)
- Kif20b (kinesin family member 20B)
- Jak2 (Janus kinase 2)
- Ubr5 (ubiquitin protein ligase E3 component n-recognin 5)
- Dhx9 (DExH-box helicase 9)
- Pgap1 (post-GPI attachment to proteins 1)
- Gas6 (growth arrest specific 6)
- Ifng (interferon gamma)
- Sirt6 (sirtuin 6)
- Rdx (radixin)
- Anp32b (acidic nuclear phosphoprotein 32 family member B)
- 1700009N14Rik (RIKEN cDNA 1700009N14 gene)
- Mavs (mitochondrial antiviral signaling protein)
- Tnfrsf1a (tumor necrosis factor receptor superfamily, member 1a)
- Cep131 (centrosomal protein 131)
- Abca12 (ATP-binding cassette, sub-family A member 12)
- Ldlrap1 (low density lipoprotein receptor adaptor protein 1)
- Tardbp (TAR DNA binding protein)
- Grk2 (G protein-coupled receptor kinase 2)
- Hdac3 (histone deacetylase 3)
- Tpr (translocated promoter region, nuclear basket protein)
- Rufy4 (RUN and FYVE domain containing 4)
- Mecp2 (methyl CpG binding protein 2)
- Asph (aspartate-beta-hydroxylase)
- Hsp90aa1 (heat shock protein 90, alpha (cytosolic), class A member 1)
- Arf1 (ARF GTPase 1)
- Bag3 (BCL2-associated athanogene 3)
- Oaz2 (ornithine decarboxylase antizyme 2)
- Flna (filamin, alpha)
- Map2 (microtubule-associated protein 2)
- B3gat3 (beta-1,3-glucuronyltransferase 3)
- Smo (smoothened, frizzled class receptor)
- Ergic3 (ERGIC and golgi 3)
- Rab29 (RAB29, member RAS oncogene family)
- Pcnt (pericentrin (kendrin))
- Chrm1 (cholinergic receptor, muscarinic 1, CNS)
- Ep300 (E1A binding protein p300)
- Eipr1 (EARP complex and GARP complex interacting protein 1)
- Oaz1 (ornithine decarboxylase antizyme 1)
- Prkaca (protein kinase, cAMP dependent, catalytic, alpha)
- Actn2 (actinin alpha 2)
- Hcls1 (hematopoietic cell specific Lyn substrate 1)
- Wipf1 (WAS/WASL interacting protein family, member 1)
- Uaca (uveal autoantigen with coiled-coil domains and ankyrin repeats)
- Tgfb1 (transforming growth factor, beta 1)
- Zfand1 (zinc finger, AN1-type domain 1)
- Prpf4b (pre-mRNA processing factor 4B)
- Mapk1 (mitogen-activated protein kinase 1)
- Nf2 (neurofibromin 2)
- Pdcd10 (programmed cell death 10)
- Nrde2 (nrde-2 necessary for RNA interference, domain containing)
- Ezr (ezrin)
- Mllt6 (myeloid/lymphoid or mixed-lineage leukemia; translocated to, 6)
- Ptgs2 (prostaglandin-endoperoxide synthase 2)
- Rasl2-9 (RAS-like, family 2, locus 9)
- Stk11 (serine/threonine kinase 11)
- Sorl1 (sortilin-related receptor, LDLR class A repeats-containing)
- Msn (moesin)
- Vps11 (VPS11, CORVET/HOPS core subunit)
- Tenm1 (teneurin transmembrane protein 1)
- Cdh1 (cadherin 1)
- Ncbp2 (nuclear cap binding protein subunit 2)
- Zic1 (zinc finger protein of the cerebellum 1)
- Sfn (stratifin)
- Pik3r2 (phosphoinositide-3-kinase regulatory subunit 2)
- Xbp1 (X-box binding protein 1)
- Scp2 (sterol carrier protein 2, liver)
- Il6 (interleukin 6)
- Trim46 (tripartite motif-containing 46)
- Atp2a1 (ATPase, Ca++ transporting, cardiac muscle, fast twitch 1)
- Prkd1 (protein kinase D1)
- Cep290 (centrosomal protein 290)
- Gsk3b (glycogen synthase kinase 3 beta)
- Chp2 (calcineurin-like EF hand protein 2)
- Psen1 (presenilin 1)
- Cdc42 (cell division cycle 42)
- Khdrbs1 (KH domain containing, RNA binding, signal transduction associated 1)
- Dctn1 (dynactin 1)
- Riok2 (RIO kinase 2)
- Fam170a (family with sequence similarity 170, member A)
- Rufy3 (RUN and FYVE domain containing 3)
- Ice1 (interactor of little elongation complex ELL subunit 1)
- Fez1 (fasciculation and elongation protein zeta 1)
- Efcab7 (EF-hand calcium binding domain 7)
- Dmap1 (DNA methyltransferase 1-associated protein 1)
- Zc3h12a (zinc finger CCCH type containing 12A)
- Rbm22 (RNA binding motif protein 22)
- Zpr1 (ZPR1 zinc finger)
- Prkcq (protein kinase C, theta)
- Anxa2 (annexin A2)
- Hyal2 (hyaluronoglucosaminidase 2)
- Jup (junction plakoglobin)
- Kif5b (kinesin family member 5B)
- Mtmr2 (myotubularin related protein 2)
- Tek (TEK receptor tyrosine kinase)
- Caly (calcyon neuron-specific vesicular protein)

GO term: positive regulation of intracellular transport
Any process that activates or increases the frequency, rate or extent of the directed movement of substances within cells.
Identifier: GO:0032388
Synonyms: up regulation of intracellular transport; up-regulation of intracellular transport; upregulation of intracellular transport
Parent terms: is a regulation of intracellular transport; is a positive regulation of cellular process; is a positive regulation of transport
Regulates: positively regulates intracellular transport
Child terms with annotated genes: positive regulation of intracellular lipid transport (4); positive regulation of nucleocytoplasmic transport (82); positive regulation of anterograde axonal transport of mitochondrion (1); positive regulation of intracellular protein transport (103); positive regulation of vesicle transport along microtubule (5); positive regulation of calcium ion import into sarcoplasmic reticulum (2); positive regulation of ER to Golgi vesicle-mediated transport (5); positive regulation of vacuolar transport (2); positive regulation of dense core granule transport (4); positive regulation of retrograde transport, endosome to Golgi (1); positive regulation of intraciliary retrograde transport (1); positive regulation of early endosome to late endosome transport (9); positive regulation of retrograde axon cargo transport (4); positive regulation of endocytic recycling (9)
